Organism: Mus musculus
Source: Enrichr library MGI Mammalian Phenotype 2017
Set type: genes associated with a phenotype

Genes (13):
- Vcp (valosin containing protein)
- Dmd (dystrophin, muscular dystrophy)
- Des (desmin)
- Pfkm (phosphofructokinase, muscle)
- Large1 (LARGE xylosyl- and glucuronyltransferase 1)
- Maml1 (mastermind like transcriptional coactivator 1)
- Cav3 (caveolin 3)
- Ttn (titin)
- Plec (plectin)
- Scyl1 (SCY1-like 1 (S. cerevisiae))
- Sgcb (sarcoglycan, beta (dystrophin-associated glycoprotein))
- Slc8a3 (solute carrier family 8 (sodium/calcium exchanger), member 3)
- Cryab (crystallin, alpha B)

Set: MP:0009414 skeletal muscle fiber necrosis
